GO term: B cell differentiation
Species: Xenopus laevis
Database: Gene Ontology annotations
Description: The process in which a precursor cell type acquires the specialized features of a B cell. A B cell is a lymphocyte of B lineage with the phenotype CD19-positive and capable of B cell mediated immunity.
Identifier: GO:0030183
Synonyms: B lymphocyte differentiation; B-cell differentiation; B-lymphocyte differentiation
Parent terms: is a lymphocyte differentiation; is a B cell activation
Aspect: biological process
Evidence codes: IEA electronic annotation; ISS sequence or structural similarity

Genes annotated directly (4):
- rag1.S (recombination activating gene 1 S homeolog): acts upstream of or within, ISS
- rag2.S (recombination activating gene 2 S homeolog): acts upstream of or within, ISS
- rag1.L (recombination activating gene 1 L homeolog): acts upstream of or within, IEA
- rabl3.S (RAB, member of RAS oncogene family-like 3 S homeolog): acts upstream of or within, ISS
